# PMC6547541-13059 2019 1713 MOESM2 ESM.xlsx-Eig UP-Unnamed 36

Organism: Homo sapiens
Source: Enrichr library Rummagene signatures
Set type: gene sets mined from supplementary tables of open-access papers
Resource: https://rummagene.com/

Labelled up (11):
- PF4 (platelet factor 4)
- PF4V1 (platelet factor 4 variant 1)
- PSME1 (proteasome activator subunit 1)
- RUNDC3A (RUN domain containing 3A)
- SCNN1A (sodium channel epithelial 1 subunit alpha)
- SHMT1 (serine hydroxymethyltransferase 1)
- SIGIRR (single Ig and TIR domain containing)
- SRF (serum response factor)
- TRIM6 (tripartite motif containing 6)
- TSPYL2 (TSPY like 2)
- WFS1 (wolframin ER transmembrane glycoprotein)

Study: PMC6547541
